GO term: fatty acid synthase activity
Species: Canis lupus familiaris
Database: Gene Ontology annotations
Description: Catalysis of the reaction: acetyl-CoA + n malonyl-CoA + 2n NADPH + 2n H+ = long-chain fatty acid + n+1 CoA + n CO2 + 2n NADP+.
Identifier: GO:0004312
Synonyms: fatty-acid synthase activity
Parent terms: is a acyltransferase activity, transferring groups other than amino-acyl groups
Aspect: molecular function
Evidence codes: IBA biological aspect of ancestor; IEA electronic annotation

Genes annotated directly (1):
- FASN (fatty acid synthase): enables, IEA; IBA
